# decreased rate of actin filament depolymerization

Organism: Schizosaccharomyces pombe
Source: PomBase single-locus phenotype annotations

A cellular process phenotype observed in the vegetative growth phase of the life cycle in which the rate, or speed, of actin filament depolymerization, i.e. the removal of actin monomers from a filament, is decreased.

Genes whose perturbation gives this phenotype (4):
- acp1 (F-actin-capping protein alpha subunit): acp1delta (deletion, microscopy) PMID:16866873
- acp2 (F-actin-capping protein beta subunit acp2): acp2delta (deletion, microscopy) PMID:16866873
- adf1 (cofilin): adf1-1 (amino_acid_mutation, Not assayed or wild type, microscopy) PMID:20517925
- gmf1 (actin regulatory protein gmf1): gmf1delta (deletion, microscopy) PMID:20517925

Identifier: FYPO:0006207
Synonyms: decreased rate of actin filament depolymerisation; decreased rate of actin filament depolymerization during vegetative growth; reduced rate of actin filament depolymerization
Parent terms: is a abnormal actin filament organization during vegetative growth
